# PLGLB1

Organism: Homo sapiens
Source: miEAA, NPInter mature

microRNAs (13):
- hsa-miR-125a-3p
- hsa-miR-1275
- hsa-miR-136-3p
- hsa-miR-192-3p
- hsa-miR-199a-3p
- hsa-miR-199b-3p
- hsa-miR-215-5p
- hsa-miR-3175
- hsa-miR-4256
- hsa-miR-488-3p
- hsa-miR-552-3p
- hsa-miR-586
- hsa-miR-936
